Oceanodroma furcata: curated Gene Ontology annotations
Source: UniProt-GOA
Evidence codes: ISS sequence or structural similarity

mitochondrial inner membrane (cellular component, GO:0005743)
- MT-CYB (Cytochrome b): located in, ISS
